Organism: Homo sapiens
Source: Enrichr library GO Biological Process 2026
Set type: genes annotated to a Gene Ontology biological process
Resource: http://www.geneontology.org/

Genes (17):
- ALOX12 (arachidonate 12-lipoxygenase, 12S type)
- ALOX15 (arachidonate 15-lipoxygenase)
- CBR1 (carbonyl reductase 1)
- ALOX15B (arachidonate 15-lipoxygenase type B)
- FADS2 (fatty acid desaturase 2)
- AKR1C3 (aldo-keto reductase family 1 member C3)
- PTGIS (prostaglandin I2 synthase)
- SCD5 (stearoyl-CoA desaturase 5)
- FADS3 (fatty acid desaturase 3)
- DECR2 (2,4-dienoyl-CoA reductase 2)
- PTGES3 (prostaglandin E synthase 3)
- SCD (stearoyl-CoA desaturase)
- PTGES2 (prostaglandin E synthase 2)
- FADS1 (fatty acid desaturase 1)
- DEGS1 (delta 4-desaturase, sphingolipid 1)
- PTGDS (prostaglandin D2 synthase)
- TBXAS1 (thromboxane A synthase 1)

Gene set: Unsaturated Fatty Acid Biosynthetic Process (GO:0006636)
